PMC6796592-mmc2.xlsx-S2-Table S2 List Of SYK-regulated Genes SYK
Homo sapiens, Enrichr library Rummagene kinases

Study: PMC6796592
Set type: gene sets mined from supplementary tables of open-access papers
Resource: https://rummagene.com/

Genes (1845):
DNAJB2, CCDC22, RGS16, TNFRSF10A, GNE, DGAT2, S100A7, CBLB, ADORA1, ZBTB38, DENND4C, DCLK1, PLEKHF1, ZNF136, CHAF1B, CTSO, UTP23, OSGIN2, TNFRSF11B, UBE2L6, ID1, COX6B1, C3, HUS1, BCLAF1,
MFAP3L, PRPF40A, ADRB2, NET1, TCEA2, GLIPR2, ITGB8, RUSC2, MVB12A, LY6K, NETO2, CHST8, HOOK1, PCK2, MMP14, RASSF3, EIF4EBP1, LAMP3, SCCPDH, TMEM45B, PHETA1, NR2F2, LIMCH1, TIA1, LCP1,
EVA1A, KISS1, COIL, LRATD2, PDGFB, SCARB1, AGPAT2, GTF2H1, ADCY1, NT5M, THOC2, LTF, DTNBP1, ATG10, SPIRE1, ST3GAL1, CMC4, IFT27, SMUG1, FOXN2, SMAD3, TMEM181, TAGLN, IL15, SORBS1,
KLK8, GPX3, MAGED2, PPP1R15B, PRKDC, DCAF15, KDM3A, THEMIS2, BTBD10, ERCC5, ATF4, TNFRSF10D, GPR137B, SBF2, REX1BD, LRPPRC, CSNK1G1, PNLIPRP2, OSBPL1A, MYH9, IRF9, SACK1B, MVD, ARL4C, ANXA1,
THAP1, RWDD1, NIBAN1, EVI5L, NDUFC1, GLDC, MGA, DNAJC13, TIPARP, FGFR1, PLCB4, FUOM, TANC1, LGALS1, TMEM147, PTHLH, CHML, FBF1, NDUFC2, PGK1, SLC39A8, CAPRIN1, ELOA, RADIL, CNNM4,
VIM, CPSF6, CDC40, PSRC1, TEX19, SLC35A5, IBTK, PQBP1, SECISBP2L, CLDN16, EGLN1, FRS3, KIF3C, PALM, SERBP1, STOX1, NIPBL, RNF26, IL11, ZMYM2, SUCLG2, IKZF2, TARBP1, DOK7, IQSEC1,
PPP6R3, TBX1, AGPS, IFI27, DHRS3, MAP3K7CL, XKR7, ZNRF3, MMP7, MAP7D2, SLC35F6, ALK, TJP2, PRKAB1, ARMCX3, MED1, RTN4R, SLPI, GRB10, SLC33A2, KRT16, EVL, CASK, LMCD1, GPC3,
FLNA, EFR3A, GADD45GIP1, GPR143, LBR, SYNPO, CHAC1, FGF13, SLC8A1, MYBL2, TGOLN2, ATP7A, ZDHHC1, ALKBH6, ADD2, PTPRG, EFNB3, PHACTR4, ZNF580, CYP2B6, HAUS4, PARP12, WIZ, TACC2, HOMER3,
ANTXR1, INSR, CEBPA, SEMA3B, STAT2, UCP2, MED13, SMAD6, REEP2, MMD, RCOR2, PGBD5, SOX12, PAF1, ABAT, RTBDN, RARRES2, PHOSPHO1, CELA3B, PYY3, TUBE1, RTN4RL1, HSPA2, NUDT12, SELENOM,
AK4, SLX9, EI24, SOCS7, NUDT1, EID1, BTG2, PTMS, WDR45, KCNV1, LCN2, BHLHE41, BEX2, TENM1, SLC35F5, ATP5MG, CLDN3, NOTCH1, H2AC25, MFAP2, TCAIM, SLC20A2, P3H3, DHPS, SCAND1,
RRAS2, ZNF496, MOB1B, RGS2, MCUR1, INSL3, CHN2, GSTP1, ZNF467, SH3KBP1, RNF19A, RNF213, ADAM9, FRS2, FKBP8, EIF4G3, ARHGEF25, PARVA, FIBCD1, STK24, IFITM2, B3GALNT1, PNRC2, GULP1, BHMT2,
MARS2, FRYL, PTPRU, WASHC5, RIN1, DCAF12L2, MRFAP1, TMEM64, CREM, OVOL2, LPCAT3, CD47, DPH2, THYN1, FCHO1, TMEM43, FCGRT, SPP1, CYSRT1, IFI27L1, MSN, FUT4, IFIT1, NAALADL2, UTP20,
MLLT6, PHGDH, MAP3K14, MTAP, PRDX5, COL6A2, MTUS1, MTMR11, FBXW11, IL18, ARMH4, BLTP1, RASEF, TMEM38A, TRNP1, IFITM1, BSG, TWSG1, RAP1GAP, SLFN11, CEACAM7, MCM2, MGLL, FARP1, AKIRIN1,
NEU3, ARHGAP23, BEX1, RAB3D, DESI2, DNPH1, DNAJC1, PTER, GDF7, PDK4, SMAD1, FHOD1, NBEAL1, EZR, FOXJ3, TUT4, FOXA1, ARHGEF18, CAPG, S100A4, CCND2, INTS2, UGDH, TMPRSS13, CTNNB1,
DHFR, SBSN, RDH10, CDC34, PALB2, HERC6, MBTD1, TNFRSF10C, COL4A4, PHLDB1, TMEM61, PRKACA, CMTR2, NEIL3, EFCAB14, SMURF2, HDGFL2, PEPD, UTP25, APOL1, SMAP2, NOPCHAP1, ARHGEF3, BTBD16, NEK2,
ANO1, SESN1, USP24, PPM1H, NRP2, MAGEE1, SRD5A3, WDR82, RAB32, ABHD12B, SIRPG, CCND3, NOL11, RBKS, JAG2, SLC18B1, GMCL1, ENC1, AMIGO2, TMEM161A, SUCO, SERPINB6, CCM2L, SLC25A35, CRLF1,
UPK1A, ZSCAN26, OAS2, G2E3, GPT2, CARD19, ARAP1, NLRX1, CC2D1A, LAMB3, ATF2, TRPM7, PPAT, SPEN, NR1D2, RBM47, GNG12, BCL9L, GUSB, KNDC1, CAPNS1, MAN2B1, TMEM92, DHRS4L2, MEGF6,
IVD, CDCA3, DCP1A, ASXL2, DLX6, TMEM51, LARP4, TMEM37, KAT6A, CSTB, UBR5, RAB31, USP8, ZHX2, QTRT2, SECISBP2, SYK, OCEL1, CDK5R2, TRPC1, DHRS4L1, SMCO4, COX7A1, TBKBP1, AMOT,
FXYD5, MPRIP, IFIT3, GALNT6, C1QL1, PRSS12, ACSF2, VASN, EML1, ANKRD33B, MEIS2, PLLP, KCNJ16, MIER1, CABYR, NEK6, KRTCAP2, RAD23A, IL31RA, EXOC8, PSG3, ADGRL1, CAMLG, FSTL4, ALPP,
METTL27, TAOK1, MRTFB, MYO9A, FAM174B, ZNF878, ACOXL, SERPINB8, ADM, MYO1D, ONECUT3, TEAD1, WDR43, ATP6V1C1, ENKD1, PARVB, NMNAT2, CERS6, ALDH1A2, TENM3, MAD1L1, CDK2, NPTN, HS6ST1, CPE,
HBE1, MARCHF6, ZNF429, B3GNT3, ZMYM1, OGDHL, MME, WASF2, OPTN, ERLIN2, GET3, NDUFB7, MAST1, CCDC124, PTK7, SLAIN1, PHLDB2, HACD2, NLRP7, ARHGAP10, GSDMD, SMARCD1, PTTG2, SHMT2, CKB,
NAT10, SORBS3, IGFBP2, RGCC, CD46, MUC3A, LUC7L3, VGF, TMEM170A, JAM3, NCLN, FLCN, FARSA, CA2, KLK6, CRYM, TAOK3, MUC20, CA8, PBDC1, ZNF775, ITGB4, DNASE2, SFMBT1, SIKE1,
PDPK2P, GPD2, TFPI, TSPAN7, RCC1, PRELID3A, CEACAM6, TP53INP1, SERPINE2, TIMP3, FAM149A, BATF3, PYCR1, HRH1, MGAT1, GNA13, MAL2, TNRC6A, TESK1, ULBP1, FGF2, THSD1, DAPP1, IFIT1B, RAD54B,
PSG6, ZSCAN30, SOD1, AHDC1, EPHB3, LAMC3, SRGAP3, DDX21, ARAP2, TP53INP2, MRC2, CDC42EP2, CRABP2, MAP3K21, MSRB2, ERICH2, CHEK1, TROAP, NGEF, EXTL2, INS, BST2, C2CD4A, COPE, PLK3,
CXCL5, INPP4B, COL17A1, SUZ12, GNAQ, RIPK4, MBD2, SULF2, SLFN12, P4HA3, SMTN, IFRD1, INAFM2, PREPL, MEF2C, CCR1, ARF5, MED13L, FOXJ1, CFI, RIGI, SLC44A2, PTTG1, LIPC, LINGO1,
PUM2, EPB41L4B, S100A7A, UPK2, CEACAM5, IL4R, CBS, ENTPD4, P3H4, ACKR2, PIAS1, SDC1, MACROD2, IL20RA, EAF1, HCN2, ZMIZ1, TNFSF9, KDM4E, TRAF5, HOXB6, NF1, NFIX, IL1RN, TSN,
RAB17, ITPR1, RIPOR1, MCUB, MAP1B, GOLT1A, ACTR3, CACNB3, GADD45B, MUC3B, PTCHD1, TINAG, PALLD, FBXL2, PLEKHG3, FOLR2, PIGW, STC1, KIAA0513, LEMD1, PSG1, TMEM68, SPART, IARS2, PRODH,
HPF1, SPTY2D1, KITLG, WDHD1, INHBE, MORC4, LIMS1, BPTF, TWIST1, IQGAP3, SLC35B3, DOK5, SAMD4A, EPPK1, APOL2, ZBTB41, RBL2, CDK2AP2, CHRDL1, GJB5, PRUNE2, GZMM, RASA3, EPC2, RPL39L,
IP6K2, ERFE, SACK1G, CDH6, ELF1, WIPF1, EFNA2, ACAA2, DUSP10, KCNG1, ZNF507, TUBB4A, ANKRD17, RBPMS2, SLC29A4, TMEM205, PYY, FHL2, MRPL48, NBEAL2, EPM2AIP1, DCDC2, DDI2, ARMC3, CCN2,
DNMT3B, GRAMD1A, TUBB3, MOCOS, TRMT10A, KDM4F, SNX24, MRPL34, NNMT, PLA2G4A, RNF141, SERPINI1, NIPAL1, PSG4, SFTA2, BTG3, WNT3, MAL, CLTRN, ERP27, NPAS1, FDPS, FUCA1, MZT2A, MFAP5,
TMEM163, RPGR, RBP7, B3GALT5, PPTC7, SPNS2, FYN, CCNJL, WRN, PRKCSH, SPATS2, RDH13, NTF3, EMD, SSH3, SPATC1L, SERPINB5, TMF1, COTL1, RASSF7, CDC50A, FGD3, PLEKHA7, MIDEAS, TGFBRAP1,
GCM1, STXBP6, SCGB2A1, FNDC3A, OAF, AAMDC, PPT1, KHDRBS3, THRB, PBRM1, TNFRSF21, SULT1C2, GPAM, KIRREL1, ANXA4, PIR, PIM1, MYCN, WDCP, SLCO4A1, FGFR3, TBC1D5, RPS17, LGMN, YPEL2,
RPS6KB1, GRHL2, RAPGEF1, PROSER3, CXCL1, DAW1, TRIM29, LYRM7, FOXO1, FOXD1, LMBRD2, AIDA, FAM20C, PDLIM7, TFRC, L1CAM, UBXN7, DISC1, SLC25A28, CDKN2C, PER2, CMBL, RAB11FIP1, EPB41L1, KCNN4,
TUFT1, DHRS4, RPS11, MID1IP1, NUPR1, TAB2, ATP5MGL, CENPF, FANCG, STX7, CDH1, SMIM7, TCEA3, SOSTDC1, IFFO2, GTPBP10, IFITM3, RABAC1, ZCCHC24, TUT7, LARS2, CDA, GMCL2, ATP6V0E2, FDX1,
DHFR2, AREG, CGNL1, PROCR, PDCD5, IL6, CLDN9, ITGA2, UPP1, SLC25A37, HOXA2, FCHSD2, FRMD8, PCMTD2, BDP1, DUSP12, FGD1, FAM3A, ABLIM1, CDK15, KLF3, ELOVL2, PRRG2, GATD1, RANBP6,
SMARCC1, TPGS1, SPOPL, NAXE, WDR5B, PSG9, CHL1, VAPB, MIS18A, TAPBPL, ADAMTS9, CERT1, SLC38A2, DLG3, MYOM1, ATRNL1, BCL2L11, ASS1, FGB, PRTN3, NINJ1, EPHX1, ZFHX4, CYB5R3, ECH1,
DHX15, SCNN1G, SHISA4, ASF1B, FBXO32, TUNAR, SAA2, NATD1, JAG1, RNASEH2A, PTGS2, ALG10, WARS1, FRMD8P1, COQ8A, IER2, OAS3, SRSF12, DDX5, BLVRB, GPR15LG, GSTO1, SNCA, LAGE3, NDRG4,
RCAN1, MARCHF2, PLEKHA2, MSRA, SOCS4, LYPD6B, KCTD1, FEZ1, PRP4K, HOXC9, CDC42EP5, NKAP, TANK, LPCAT1, CLN8, NRN1, RYBP, PRCP, MKRN2OS, VPS13C, ARHGAP24, F2RL1, IRF7, CHD1L, SEMA3C,
SOX9, STX6, BCAS1, TCEAL5, NECTIN3, NELL2, NUFIP2, WFS1, RAB11FIP4, REPIN1, DUSP9, CELA3A, OLR1, UTRN, FZD7, PFAS, NDUFC2-KCTD14, UBE2A, SLC1A4, CDC42, PKN1, AFMID, HSF2BP, ITCH, IRF6,
IL1R1, HYOU1, KCNIP1, MALSU1, TBC1D2, CTSF, HYCC2, DTX2, ATP6V1A, TRIM44, SAT1, FNIP2, MYO7A, ADAM10, WDR62, ELL2, SLC2A8, GUCY1A1, SMARCA2, CHST12, SMPDL3B, LYPLA1, VPS26B, SMYD2, HMOX1,
BRAT1, ZNF318, AOC2, PLD6, ACVR2B, SLC7A2, ALS2CL, TSPAN13, HSH2D, RAB25, SELENOI, CNN2, TTC7B, MUC5AC, NRIP3, AKAP12, TFAM, KAT6B, TNFAIP3, MRS2, DDX60, AKNA, CP, RAB3GAP2, ANKRD9,
S100A9, MTF1, KAZALD1, LRRN1, KASH5, RAPGEF3, FKBP10, SCAMP3, ESPL1, ZNF358, AGO1, SERPINB9, AARS1, ALG9, LRP3, CXCL6, PRAF2, ENTPD3, UNC5A, CAT, TK1, TBL1X, DRAM1, SH3BP2, ABCC4,
CILP, FAHD2B, LRRN4, ARFGEF2, MAB21L4, ZDBF2, PIKFYVE, ZNF704, SMG1, KLHL9, BCHE, BAD, NTN1, CNOT1, HAUS1, PRR14L, BSPRY, NUDT11, TUSC1, PDE2A, CTDSPL, VTI1A, CBR1, GTF2F1, DHX34,
PURB, PTP4A2, HEXIM1, BATF2, OPLAH, ARRB1, SMC5, PREX2, AFDN, SYNGR3, CLGN, P2RX4, RHOB, ARRDC3, ABCA3, EPB41L2, GK5, SORBS2, MEIS3P2, MFSD2A, PPP4R2, TNS3, HELZ, MYLIP, TRPC6,
NDUFA1, UBE2K, SQOR, TAGLN2, HMGA1, ARHGAP12, MUC16, SAA1, INPP4A, ID2, ALDH3B2, PRRG1, FAM107B, NUDT10, UBP1, TRIR, PHIP, BBS12, SPTBN2, AAAS, AK5, NR2F6, DCTD, TUG1, FAHD2A,
NOG, TAF1A, SYT14, SPRY1, SMIM29, TRIO, TNFRSF10B, MACC1, ARHGDIG, OAS1, ACE2, RTL8C, NAA50, URGCP, RIPOR3, CLCN5, PCMTD1, PGM2, ULK2, ENTPD6, MELTF, MORN3, SLC1A1, FABP5P3, KLHL29,
ITGB2, CAMK2D, KCNS3, DUSP4, SLC43A2, KIF27, PDPK1, DMGDH, AP1M2, AP1S3, TRIM16, KCNK1, NDUFS1, ISG15, GUCY1B1, G6PD, FAM43A, CCDC149, TNKS2, HEATR1, LZTS1, CERS1, MPHOSPH8, GCNT3, ABCA12,
BOD1L1, CFAP68, CMTM6, MINK1, ETS1, ARID5A, ALDOC, TIMM10, LIMK2, LONP1, EFHD1, LETM2, BCL3, DRC12, SFPQ, DUSP6, KLHL35, TSPAN12, VPS13A, MDK, GPA33, AHR, ARFGEF1, MMP24, LPGAT1,
ITPRIP, UQCC2, WNT9A, GCNT1, MTOR, GBF1, ARHGDIB, TMEM47, TFEB, HAUS5, MNX1, SNX8, KCNC4, ZMYM4, PJA1, NACC1, REXO2, DHCR7, ATF3, ARL6IP4, ADRA1B, ZNF770, FBXL5, RPS25, PRR36,
PGLS, MRPL41, COPS3, TBCB, ZC3H12A, IGFBP4, RICTOR, AKAP11, WNT5B, ARMCX6, MPV17L2, IRX3, GAS2L1, SMOC2, SRPX2, SLC25A16, FKBP1B, LDAF1, SDC2, TBC1D9, STARD10, PRR15L, FRG1, VIPR1, SF3B1,
PADI3, ITM2B, ID3, FLNC, FXYD3, SLFN12L, GALNT13, SIPA1L2, CYB5A, TRMT10C, TMEM101, DEPTOR, LRMDA, MTMR9, ALCAM, SRPX, F2R, IGFBP3, GALE, MEIS3P1, PCSK1N, CDT1, RFLNB, CDKN3, ALPI,
ARHGAP35, ANKRD34B, TSC22D1, TCF24, ZNF354A, USP18, ACO1, BLVRA, CCDC93, GPR37, ATP10A, TET3, NEK8, SLC35D1, TNFAIP2, HOGA1, PYHIN1, TOGARAM2, RBM42, OGFRL1, RAB6B, NLRP2, FABP5, CNTF, HABP4,
ANAPC1, PGC, DLX3, RANBP2, TCEAL9, LRFN3, GGPS1, MALT1, COMMD7, NUDT15, PHF20L1, DLX5, L3MBTL4, STEAP1B, SIL1, MDFIC, PDGFRL, CYP2S1, TRIM16L, TMEM87B, PHLDA1, SIRPA, NELFCD, S1PR5, RMDN2,
OSBPL11, TMED5, TMEM98, AHNAK, GAREM2, HSD17B14, SYT3, ACER2, ME3, BROX, JAK3, GDPD5, FAM50A, TEAD2, SLC9A2, MBOAT1, SEM1, AFF1, ARHGAP26, TM9SF3, NAA40, ADGRB1, HMX1, SYTL2, TPGS2,
LY6D, ANXA3, CEACAM1, RB1, SHH, P3H2, RBBP4, CYP1A1, STK17B, GNGT2, YJU2B, MSLN, HAUS6, CD109, IFI44L, FSCN1, P2RY2, NRBP2, CHST7, FAR1, BTBD3, MEGF9, IL1R2, HERPUD1, LRRC58,
DKK3, RC3H2, TBC1D4, SLC15A1, TMEM52B, SH2B2, TET2, PRSS22, SSR4, GNB2, CCNQ, PPP1R35, KCNH2, PTAR1, IFI27L2, TSLIG3C, SH3BP1, MID2, RRM2B, APOO, PLXNB1, LAMTOR4, PDCD6IP, MINDY2, HSPG2,
NENF, HNRNPF, FNIP1, ZC3HAV1L, PHF1, TLCD5, RTL8B, VPS37D, SGPP2, HM13, CAPN5, S100A7P3, AK4P3, HBQ1, WDR3, MMP1, RESF1, KDM4A, TIMP1, RBFOX2, G3BP2, CXCL3, FSD1, ALDH4A1, NPTX1,
FBLN1, TGFA, GPC4, HBEGF, DUSP14, CRYAB, JUN, ZNF518A, RIPPLY3, MYO1E, CHPT1, FAM167A, VLDLR, LBH, TCF7L2, ELF4, RASA2, ITGB6, APLP1, IMPA2, CLNS1A, ITPRID2, PLAAT3, PRX, GFPT1,
STX12, CCDC47, UHMK1, DPPA2, CYP2C18, RSPH1, CASP5, GPRC5B, PDZD4, SLC35F1, FZD1, PTGFRN, ATXN7L3B, ALG10B, QSER1, PSD3, MFGE8, TLX3, CDIPT, XK, EMB, SAP30, PHACTR2, VWA1, CEBPG,
COA6, ARHGEF1, REL, PRKAA1, NCMAP, YOD1, TRUB1, RTL8A, NUP160, TOB1, TMEM167A, MZT2B, HINT1, TUBA1A, MT1X, BIN1, SPTBN1, SEMA3D, MGAT3, BBLN, ZP3, ATP6V1F, U2SURP, SLC1A3, MTR,
ASNS, MAP3K10, S100A11, SMARCAD1, MNDA, EGR1, ASRGL1, PIP5KL1, RFX3, SASH1, CDK16, CCNT2, ULBP2, STAP2, MT2A, CSGALNACT1, EIF4E3, ZNF777, MEIS3, LHFPL2, TXNL1, CLIP2, SLC20A1, ZNF382, GPR153,
SATB1, TPD52L1, SGCE, TBL1Y, RCBTB2, TMEM151A, FRMD4A, NDUFA7, LHFPL4, BMF, FOSB, NBN, ZNF267, TSPAN33, BID, NCOA3, LIPH, LRFN4, RP9, AFAP1, DYM, CELF1, ACTR2, IGDCC4, SLC6A13,
CAMK2N1, XPO4, MOB3B, PRPS2, SLC44A5, TCEA1, SIN3B, APBB1IP, GNL2, FERMT1, SGK1, ADAMTS14, TRPM2, GPATCH2, PTPN14, FGFR2, PCSK9, UNC13A, KRT81, TOMM20, BICD1, MROH6, TTYH1, FHL1, SP8,
HIPK2, VTCN1, MARCHF4, ZDHHC14, FAM131C, FOLR3, TMEM121, ENO2, ZNF414, ALKBH7, PIN1, PFKFB3, CNTN1, CCNG2, CDK12, IDH2, SPON1, MISP, UBE2C, DUSP5, GALNT9, ZNF217, ZNF32, DONSON, BMERB1,
KDM4D, EMC1, PLEKHG6, NPFFR2, CHRNA6, RPS6KA6, THSD7B, XDH, TXNIP, RIN2, MAN1A2, SERPINA1, IKZF5, NAT14, RHOC, DST, NAPSA, STEAP1, WDR13, KIAA0232, CRYL1, CENPM, FAM78A, CASP4, CPQ,
SRMS, USP27X, PLAT, SLC25A24, DCAF12L1, CLTB, PAK1, FTL, VHL, GSR, SLCO2A1, CEP112, HMGCS1, ADM2, CCDC9B, SEMA6B, ZNF853, PRRX2, ELOVL3, N4BP2, CKAP4, CD69, SLC7A11, IREB2, LIPG,
PSG7, OCIAD2, IRGQ, PSENEN, PCCA, DYRK4, CCDC90B, DDX18, SLC39A4, MAP4K1, TSC1, SERINC2, CD82, GPKOW, GAS6, SLC16A9, LZTFL1, MSTO1, TEX30, TTC39A, DLGAP3, RFX7, PTCD3, HAX1, RRP15,
SLC4A5, MVB12B, INSIG1, CYP27A1, MYLK, ST6GAL1, FOS, FN1, PLEKHM3, PARM1, NRCAM, SLC39A10, TMEM41A, IFI35, DUSP23, PYGB, PRKCG, TDRD3, GLTP, PPFIBP2, ATP7B, HDGFL3, ITGB3, DACT2, ARID4B,
EP300, LRIG2, SS18L1, CFAP54, NT5E, SNX25, MMP11, ZDHHC21, PEA15, DYNLRB1, CENPW, ANG, GPR162, RAI2, ELOVL4, PTP4A3, DUSP1, PLAC8, HTRA1, TCEAL3, MX2, SIRPB1, CXCL2, ANKRD1, PPP3R1,
STING1, GAB2, KLK7, EML4, SVIL, ARHGAP18, TFAP2C, PRRC2C, CSRP2, GPX8, MX1, SYBU, MICALL1, ANKFY1, SLF2, IFI44, CDKN2D, BCL7C, TEAD4, CINP, TPBG, NDUFA13, HINT2, PTTG3P, EFNA5,
TNFSF13, ULBP3, HOMER2, SPATA17, PKIG, YPEL3, ZFAND2A, FAM43B, COL12A1, S100A6, USP41P, GCC2, MAP4K3, LAMA3, CRK, MND1, ABCA2, PPFIA3, NEURL1, CTSC, GLRX, SCN7A, PPP2R5A, C1D, HEBP2,
HPGD, ZNF703, MYSM1, ZNF292, RNF144B, CHSY1, KLHDC9, SLFN13, LRP8, B3GNT5, MPP1, CSF1, MCM8, HGD, TTC39B, ALPG, PITPNM2, MRFAP1L1, RINL, MIA3, RALGPS2, GPRC5A, ALDH1A1, TNFAIP1, LTBP4,
NMU, AVEN, JCAD, PTGES, NFKBIZ, PSG8, GCSH, PLAG1, DMKN, CROT, TUBG2, ACSL5, TRAF3, SORL1, NAA10, CHCHD7, NEURL1B, GAB4, LDB1, GTF2I, ARHGEF4, ZNF551, KRABD3, TSKU, PMEL,
ADCK2, SCGB2A2, DEF6, MOB1A, NRP1, SCIN, TSC22D3, DCBLD2, CASP8AP2, S100A14, BIRC6, HSD11B1, ATOX1, PTK6, BAZ2B, DPP8, HSD17B10, MAP1S, BCAT2, BTG1
